Organism: Homo sapiens
Source: ChEA3, ARCHS4 co-expression library
Content: the 300 genes whose expression follows the factor's most closely across public RNA-seq samples

Co-expressed genes (300):
FOS, FOSB, RIN2, PER2, JUN, EGR3, TSPYL1, CSNK1A1, NR4A1, PTEN, IER2, TM4SF4, CACNB2, RPL13P4, SRSF6, IRF2BP2, PAX6, SEC22B, SAR1B, SLITRK3, SCG5, ELL2, CPE, SLC30A8, AKAIN1,
FNIP1, TTR, HSPH1, GCG, ZFP36, EAF1, CHGB, SRGAP2B, PCSK2, RAB21, PPP1CB, ZKSCAN7, TMED4, RGPD5, FXYD2, SCGN, AEBP2, TRA2A, TOB1, DNAJC27, SCG3, NAA20, R3HDM2, TENT5A, PEMT,
FAM76A, SCG2, ATF3, SSR4, PTPRZ1, CPEB4, ETNK1, THAP5, ERO1B, UCN3, ARHGAP1, JUND, TOR1AIP2, OLFML1, CD69, TLK1, TMEM236, GALR1, KCNMB2, ARX, PALS2, SLC41A2, KYNUP1, INTS6, REEP3,
FAP, SEZ6L, GIPR, POGZ, PLEKHH2, CYSTM1, DNAJC3, ARC, NKX2-2, PRXL2C, FAM171B, MAGI2, MIER1, SRGAP2C, BTG2, LCLAT1, TBC1D24, NEUROD1, MRLN, MCOLN3, TCF23, SOX9, QPCT, EGR2, CSRNP1,
CDC42BPA, CPNE8, ZDHHC2, PFKFB2, RHOB, PON2, ARFGEF3, LUZP2, SLC38A4, MOB1B, FXYD6-FXYD2, ISL1, NFKBIZ, TMEM176B, PHKG1, SYNJ2BP, ZNF662, KLF6, RRAGD, TBL1XR1, RASGEF1B, RNF180, ELAPOR1, OAZ1, OCLN,
MAP3K15, L3MBTL1, RGPD6, CYP4V2, KCNC4, SEMA5A, KLF10, LIN7C, DPYSL2, NHSL1, PPP1R15B, RPL10A, TMEM263, JAM2, PLCE1, RPSA, NIM1K, USP2, ACOXL, EGR4, CXXC4, GPX3, HNRNPK, FAM110B, LSM6P2,
ZBTB20, GSTO2, NR4A3, MMP16, SLC16A12, NXNL2, ICA1L, SLC30A4, KLF4, RAD52, CFL1, PFN1, DUSP1, LRRC37A14P, TMEM33, SLC35F1, TSPAN7, GCNT4, C1QTNF9, ENPP2, MIDEAS, SRSF3, RAB3B, CHP1, CST11,
FOXL2NB, SGCE, RPL7A, OTUD6A, MARCKS, INO80D, ING3, NPHP3, DDIT3, SCN8A, KCNK3, CCT4, ZBTB10, RPL18, RPS10, PARM1, UBC, PGAM1, HEPACAM2, PPP1R36, EFCAB6, CARMIL1, APOLD1, BTF3, AKR1B15,
WDR1, PHB2, ITGB8, IQCF3, THUMPD1, RPL29, ABCA5, FBXO36, ZFX, TPM3, HDGF, TSC22D2, FKBP9, TRIB1, ARID2, RPL32, CHD9, NACA, TMEM209, RPL4, ZNF568, CEP126, CNOT4, RPL26, C2CD4A,
NCOA7, PCDH17, NBEA, SERTAD1, RPS15AP36, ZNF835, TTC8, CEP89, DNAJC16, RAB35, SPATA6L, LIMCH1, SPATA1, CACUL1, FAM221A, SMIM22, DNAJB4, ZNF774, FGF12, ZNF442, SH3YL1, EPPIN, PRMT1, RNF222, SRSF1,
PRELID1, PES1P2, IQCN, EIF5A, KPNB1, N4BP2L2, EPM2AIP1, SAR1A, SERBP1, CHRM5, BMP5, PDCD4, RPS17, CCN1, PLCXD3, HTR3B, EIF4H, SH3BP5L, ZKSCAN1, PDXDC2P, BBIP1, ZDHHC15, SOX6, RFX6, ANKRD40,
PPP5D1P, HERPUD1, KMT2C, F2RL3, PRDM5, CIART, C1QBP, INSR, MARCHF6, PINLYP, MTSS1, LHFPL5, SNRPB, ANKRD28, ZNF483, EYS, KIAA0232, PRELID3B, PA2G4, LIPT1P1, GLS, UBA52, PDS5B, IAH1, PCDHGA8

Transcription factor: EGR1 (early growth response 1)
